Anterior uveitis idiopathic
Homo sapiens, DisGeNET, all sources

UMLS: C0339315
Class: Disease or Syndrome

Score below 0.1, mostly text-mined (6):
HLA-B, CXCR1, S100A8, TGFB2, IL37, CCR2
